Cell type: Progenitor cells, Intestine
Species: Homo sapiens
Database: singleCellBase
Subtypes: Inner muscularis progenitors; NEUROG3+ Progenito
Papers: Spatiotemporal analysis of Human intestinal development at single-cell resolution | Single-cell transcriptome analysis reveals differential nutrient absorption functions in Human intestine
Tissue: Intestine

Markers, PMID 33406409 (6):
ACTG2, TAGLN, MYH11, PLPP2, HOXC5, MYOCD

Markers, PMID 31753849 (6):
CDK6, FABP5, LCN2, MUC4, PLA2G2A, SOX9

Markers, PMID 33406409 (3):
CLPS, MDK, NEUROG3
